Organism: Saccharomyces cerevisiae S288C
Source: Saccharomyces Genome Database phenotype annotations

Genes whose perturbation gives this phenotype (1):
- DLD3 (D-lactate dehydrogenase): null, classical genetics PMID:16999827

Phenotype: filamentous growth: decreased (isoamylol)
Parent terms: is a filamentous growth: decreased
